# premature ovarian failure 13

Organism: Homo sapiens
Source: GenCC gene-disease validity submissions

Genes (1):
- MSH5 (mutS homolog 5): limited (unknown, Labcorp Genetics (formerly Invitae)) PMID:26193622 PMID:26822949; moderate (autosomal recessive, PanelApp Australia) PMID:9916805 PMID:24970489

Identifier: MONDO:0044317
